Relations of Homo sapiens PARP4 in curated interaction databases, through Pathway Commons

PARP4 interacts with ARL6IP5 (BioGRID) [PMID 22939629]; BMI1 (IntAct/BioGRID) [PMID 34316702]; BRCA1 (BioGRID) [PMID 26831064]; C1QTNF2 (BioGRID) [PMID 33961781]; CCNL1 (BioGRID) [PMID 33961781]; CCT6A (IntAct/BioGRID) [PMID 23414517]; CDC23 (BioGRID) [PMID 35831314]; CDC5L (BioGRID) [PMID 20467437]; CFTR (IntAct) [PMID 29924966]; CLEC16A (BioGRID) [PMID 36538041]; CLTC (IntAct/BioGRID) [PMID 26496610]; COL1A1 (IntAct) [PMID 26848503]; COL8A2 (BioGRID) [PMID 33961781]; COLQ (BioGRID) [PMID 33961781]; COP1 (IntAct/BioGRID) [PMID 25117710, 33961781]; CYLD (BioGRID) [PMID 31067453]; ECT2 (BioGRID) [PMID 31586073]; EGLN3 (IntAct/BioGRID) [PMID 26972000]; FZR1 (BioGRID) [PMID 33306668]; HNF4A (BIND) [PMID 14988562]; LRRC31 (BioGRID) [PMID 33005030]; MAP7 (BioGRID) [PMID 33961781]; MVP (IntAct/BioGRID/HPRD) [PMID 10477748, 11855821, 28514442, 33961781]; MYO6 (IntAct/BioGRID) [PMID 29467281]; NOS2 (BioGRID) [PMID 23438482].
PARP4 interacts with NR3C1 (BioGRID) [PMID 31182584]; NUP35 (BioGRID) [PMID 32344865]; RNF123 (BioGRID) [PMID 29676528]; RNF38 (BioGRID) [PMID 35568845]; RPN2 (BioGRID) [PMID 36168628]; RYBP (IntAct) [PMID 34316702]; SMAD3 (BioGRID) [PMID 21988832]; SMAD4 (BioGRID) [PMID 31932471]; SMDT1 (BioGRID) [PMID 33961781]; SNW1 (IntAct) [PMID 20467437]; SOX2 (BioGRID) [PMID 34732716]; STAU1 (BioGRID) [PMID 36232890]; SWSAP1 (IntAct) [PMID 31665741]; TAF1 (BIND) [PMID 12808131]; TEP1 (BioGRID) [PMID 15169895]; TPRX1 (BioGRID) [PMID 33961781]; TRIM67 (BioGRID) [PMID 36215168]; VIRMA (BioGRID) [PMID 29507755]; ZKSCAN4 (BioGRID) [PMID 33961781]; ZNF263 (BioGRID) [PMID 32051553]; ZSWIM7 (IntAct) [PMID 31665741].